Transcription factor: NCAPH2 (non-SMC condensin II complex subunit H2) (part 2 of 3)
Species: Homo sapiens
Database: TFLink, small- and large-scale evidence

Targets, continued:
TEF, PARPBP, PNMT, ZBTB41, PLCD1, MANBAL, RAB24, PPFIA4, CLDN6, RAP2A, WDR37, GINS1, STRN4, MEF2D, THOC6, NIPSNAP1, EIF2AK1, TIMM23B, LPP, ABL2, ORC3, FAM50B, MYO6, INTS8, KCNIP4,
ASS1, EBI3, CASP3, ZFHX2, NDUFS7, RUFY4, EMP3, EVI5L, MAPKAPK3, NRBP1, BARHL2, KIF1C, FAM20B, JTB, TRIM37, PSMD4, KAZN, GPR143, TMEM237, GATA3, PANK2, STKLD1, ZIC1, BEAN1, NACAD,
MEGF10, RAET1G, AP2A1, BCL2L12, RMI1, RASGEF1A, RERE, TXNRD3, CTSD, HYAL2, MRPS18B, WNT5B, EIF5A, COPRS, ADPGK, CLCN5, SMARCD3, SH2B2, LRRC36, CALD1, PTTG1, ATP10D, AGAP3, LUC7L2, RIC8B,
LUC7L, NFATC2, KAT2B, EIF2D, TCOF1, PRKN, KCNJ11, CDK12, ATG5, PIK3IP1, ZCWPW2, SCN5A, LIPE, GRWD1, CCDC126, VSIG8, TRMT61B, NRCAM, MPP2, IMMT, ERC1, MAU2, ATP11A, PPP1R3F, TAP1,
IL5, CAPN15, USP45, EFNB3, SCAF1, PNPT1, SLC25A25, BEND7, ZNF592, ARMC2, C8orf58, EFL1, C3orf62, TDRD10, FYTTD1, DNMT3A, GSTM4, PCCB, GFI1B, ANKRD46, RAD51D, LBR, REC8, TLN1, EPHA10,
STIMATE, ZCCHC8, LRRC40, PRPH, AP5S1, SNAP29, DYRK3, DEPDC5, ABCC8, ADCY1, JAKMIP1, SYNPO, AMZ2, CHD5, CD164L2, OPA3, MICOS13, HOXC8, DDX51, IDNK, MEF2B, WNT11, ISCU, TMEM106C, TM7SF2,
CDC73, AIFM3, CYBA, PDE6D, CHD1L, GSTM5, CORIN, CCKBR, MTDH, WHR1, PHC1, GMPPB, MCTP2, RNF2, ARL3, CYP39A1, ZNF321P, SNRPG, SIM1, MRPS5, KMT2A, HRH1, FOXM1, SLC46A3, CUL2,
COL6A1, WNT7B, SLIT3, SLC6A4, VWA3B, DUSP23, NDUFA11, IMPDH2, MRPL34, PRSS3, RPS10, YIPF3, SLC9A1, MPND, PCBD1, MAN1A1, YWHAE, LRRCC1, BUD23, TMEM14A, MRC2, ZC3H18, IKZF2, TBCC, RCOR3,
SEMA3G, APBA3, GAREM2, MRPS35, CENPN, CDC42EP1, SOX30, ATN1, STAU2, ARPC2, HS6ST3, EEF1E1, GKAP1, EBP, MSX2, ZMYM6, FLVCR2, ISCA2, ACSL4, ANO4, ERICH1, ARHGEF3, CDKN2A, FBXL18, POLR1E,
ZNF584, SHTN1, RTKN2, EFHC1, TMEM258, RARRES2, DBX2, DRD4, SRGAP3, CCDC157, HDAC4, RHBG, MTOR, CIC, WDR41, CDKN1A, TTI2, LYPLA2, EYA2, RPGRIP1, TEX14, NAA60, UBQLN1, MIER2, ATP1A3,
MIPEP, CA12, SEPTIN1, EDEM1, HERC5, CLTC, PTPN21, FOXJ1, LIN54, IL12B, GLB1, VEPH1, LPIN1, GPER1, IFT57, DDIT4, SLIT2, PIEZO2, PLLP, SMIM43, CUL1, PDE4B, GRM6, C2, FRY,
FBXO22, SLC38A3, PDGFD, FBLN5, NMT2, FOSL2, FRG1, GNAT1, SNAP47, SLK, CDK18, INHA, CNTN4, SLC35E4, CTSV, KIFC2, TBKBP1, PGLYRP1, SUPT20H, FAM117A, INSYN2A, NIPA2, GEMIN7, ZNF638, GAB3,
TTC21A, SKP2, ARNT, CRHR1, HLA-F, SLC26A8, SRSF3, CCDC88C, CASR, PJA2, TMX1, GOLGA5, ICAM5, PCYOX1L, LY6G5C, RHBDL3, SYT2, PHTF1, PLEKHA8, POLG, PUDP, NDFIP2, DUSP14, TICAM2, DHRS7,
MAF, USH1G, TRMT112, RTL10, GNAQ, PRADC1, RPL7A, TMEM98, HSDL1, ZNF658, USP32, DERL1, PBK, RXYLT1, PGRMC1, RUMY1, SPAST, PNPLA7, SUPT4H1, DDX17, ACTR3C, TACR2, NEIL3, PRRC1, PRKDC,
RBM12, AIRE, ALG5, ARAP1, CEP57, ABCF2, KCTD3, HUS1, DEAF1, ANXA11, CYP2U1, NEK2, XRN1, MCM6, ABHD14A, ABCA5, KLHL29, COCH, CRACR2A, GRM8, TRBJ2-6, CADM3, SGMS1, KCNK13, FSCN2,
RASSF7, IKZF1, ZNF536, CPT1A, SHPRH, SEC61G, CA11, L3MBTL3, ERCC6L2, AFF4, PPP1R3E, METAP2, UBE2E3, OFD1, GNAS, C8orf34, ETV5, PRICKLE3, GRIN2C, HELT, ANKRD9, FRS2, RSPO2, ZNF518A, NCAM2,
DOCK4, GNPTAB, ANO9, CNBD2, MIF4GD, FAM120AOS, ALDH1L2, MORC1, HS6ST1, PTK2, SPMIP4, SH3GLB2, THEMIS2, SCAF11, PNPLA8, CDKN3, NSUN6, EGFLAM, ZNF8, MED26, UBA1, ZC4H2, HDIP1, KHDRBS3, ZNF565,
C7orf57, SHANK2, HAGHL, LSP1, AMPH, NELFCD, TSTD2, SLC67A2, ANKRD34A, ESS2, SRPRA, LMF2, GLI4, RNF6, CBFA2T2, PPP6R2, MPPE1, PURB, MOV10L1, POLR2J3, C8orf33, C6orf136, TELO2, METTL1, CYB5R1,
C2orf15, TCF7, SP6, GMNC, TERB1, SLC12A7, DRC1, COL9A2, D2HGDH, ISL1, CCDC169, ZBTB16, PRELID3B, CIB2, GYS1, CHCT1, KLHL34, SALL2, CARS1, TGIF1, TAF1B, MRPS7, P3H1, ZFAND4, AADAT,
HMGB3, TP53I3, INF2, VCF2, INTS6, CNPY4, SULT6B1, FAM110C, SLC47A1, TDRD5, CCDC71, OTULIN, SLC8A1, RNMT, KDM4A, FAM81A, INKA2, ADAM11, SLC16A9, COX5A, RC3H1, POLR3F, POLR3D, IFI27L1, RNF168,
NDUFA6, HYKK, DPH7, SLC2A4, PPM1E, ZDHHC13, TBCEL, BUB1, TSC22D1, ANKRD20A3P, LTO1, MMP24OS, LYPD4, TRNT1, EPS8L2, MTERF1, NDUFB11, NELFA, EAPP, GFUS, ZCCHC7, CBLN4, SIRT1, ZDHHC4, CTU2,
HS3ST2, ADISSP, MAP3K12, CALHM6, PPCDC, CCNF, EIF4E3, LAMTOR1, LPAR3, KLF4, MPI, MANF, CAPN7, DYNLT3, HECA, BDH1, WWC3, TNK1, ELL, HPRT1, POMT2, CSNK1A1, CTSF, SIVA1, RALY,
RILP, POP7, CSNK1G2, SPRED1, WDR77, SLC10A7, LOX, PRPSAP1, THOC3, FAM241B, FAM171B, RNF150, PTDSS2, NPHP1, ERG, ATP2C1, DCAF17, SPMIP5, TMEM225B, TMEM183A, DDX19A, SDF4, CACNG6, BPHL, HHAT,
ANKZF1, DNAAF9, FAF2, UBA2, MAEA, KCNG3, TTI1, FOXK1, DPP10, ZNF274, TCF3, CSF1, SLC25A48, SYK, ARHGEF10L, PCMTD1, ZFAND5, RAD1, ARL2, INTS15, ZNF541, SLC25A19, TFB1M, VMA22, ELP5,
HIBADH, PRKACA, NUDT9, BORCS8, GOLGA3, EIF3B, PRR14, DHRS4, IGF2BP3, NEURL2, STIMATE-MUSTN1, TUBB, NME5, PCSK1N, FLCN, FXYD7, LHFPL5, KIF19, NDUFAF1, PPP2R1B, CDH1, PAIP1, STARD3NL, MRPS11, ADAT2,
MYL12A, STON2, ACAP2, LTBR, RASAL2, BRD10, IRF8, UBE2Q1, PPP1R7, ADD1, PLEKHF1, FXYD5, ZNF367, RNF113A, CFAP52, ARHGEF1, FGD1, CD58, ENC1, SLC12A9, CPSF1, FAM86B1, JAG1, FNTB, RNPEPL1,
CRIM1, NAA38, RILPL1, AKT2, ARL14EP, TRABD, MTHFD1L, COA8, ATXN1, GPR3, PDGFB, EMC2, EHD1, GNE, KDM2B, OGA, IL12A, ERBB3, MBOAT7, PRMT2IP, TIGD5, SKIC2, STOM, RAB8B, ALDH3B1,
MCF2L2, ARMH1, RSPRY1, STK32B, AGTR1, COL4A4, PRC1, PNLDC1, RTRAF, SLC39A13, KIFBP, SH2D7, TRIAP1, E2F5, PGS1, HAND2, CNOT6L, NCOA1, TUSC3, LRRC8C, ANKHD1, SENP2, FBXO45, EIF4EBP2, DUS4L,
HUNK, PLEKHJ1, OGFOD2, RSBN1, RPS21, MLLT10, ACVR2B, MAJIN, TRMT1, GPR137B, INO80C, PCSK7, ZNF282, UBALD1, NR6A1, ZC3H6, RIBC1, HABP4, RUFY3, USP1, PPP1R9A, FAM168A, TTYH2, CLN5, UCP1,
ZFP28, HOXA7, SNRPD3, ZFAND2B, CENPO, STEAP1B, TANC1, SERPINB9, MGAT3, UGCG, ANG, ITPRIPL1, ADGRB3, POLR3B, ZNF488, PRKACB, SRSF2, DNAJC28, CD37, SVBP, ZC3H12D, NUP50, ALDH6A1, RBBP6, MCM9,
WASL, NDUFAB1, SPATA20, STK35, CHPT1, SCO2, RCN2, NT5C, GADD45A, VTN, CYB561D1, RNF141, TPGS2, TMEM116, MARK4, SLC5A2, MYBPC2, AGFG1, SLC2A9, MOCS1, MRTFB, COL5A3, CFAP74, NAPG, SRP14,
USP14, ANOS1, TRIM71, FBXO36, ALOX5, ZNF773, STAT2, LCN10, FBN1, IFT88, DERPC, APLP1, PUSL1, RAI2, CORO2B, FLT3, SOX18, FCGRT, GTF2A1, SAXO2, RCAN2, DEDD, HMGCL, TMEM89, PGPEP1L,
NEURL1, MRPS34, SREBF2, BAD, PDXK, ST3GAL2, PLEC, E2F8, ADK, FERMT1, PAPOLA, IL18R1, SPESP1, ARHGEF4, ANKRD36C, ERBB2, LDHC, SBF1, CRPPA, FIP1L1, TIGD1, BEX3, MLF2, MCOLN3, MAPK8IP2,
UQCC4, ACAD9, P4HA1, COX20, MTHFS, PNKP, CAMKK1, C1GALT1, RUNX1, CPSF6, KICS2, SLC9A2, XKR6, UBE2W, VPS37B, POC1A, LARGE1, PPP4R3B, PDE3B, ECHDC1, AFG3L2, FOXN3, MPST, HSP90AA1, PLPP1,
PNPO, AFAP1L1, BRIX1, VCP, RHOQ, HNRNPAB, BCL6B, EMG1, ATP2B2, DNAAF10, NANP, ANAPC10, ABHD1, ZSWIM4, CALM3, PLCD3, CACNG4, REV3L, PLEKHG4, ADI1, CCSER1, TSPAN3, ZNF48, DST, RTTN,
FUT9, PARK7, TENM3, MATR3, PRKCH, REEP2, OSCAR, C3orf18, SLC4A3, RPH3A, ZNF782, HCN1, PPP3CC, HTATIP2, FARS2, MISO1, SLC25A17, KCNIP3, FAR1, RORB, PRCP, PHLDA3, VPS37C, FRAT2, LMX1B,
GORAB, MARVELD1, ATP9B, GTF3C5, CDH23, HMX3, PPP3R1, EIF4EBP3, COMT, CCN1, CNOT10, SLC9A3, KIF3A, FAM86C1P, C5orf63, CASP6, PELI2, KMT5B, PSMD2, SMDT1, HOXD3, AATF, PIK3CD, MSC, PMP22,
ABCA1, ARL2BP, FAM107B, KCTD19, CD2AP, CATSPERE, NRK, CABLES2, POLG2, PPDPF, TMA16, ZNF202, SRSF12, FAM89A, LPAR2, COL12A1, TAX1BP3, CARINH, PPP1R14C, CCDC107, AKT1, TRAF6, XRCC6, PPIL2, METTL13,
TOP2B, MED25, CHST14, ZMYND19, TPBGL, SMYD5, TRPM3, AKT3, ATP5PD, B3GALNT2, TOR1AIP1, C2CD4C, SLC48A1, SMARCA4, CD320, PTBP2, SNAI3, MSH6, SMG9, MRPL4, SLC13A3, ARHGEF10, ZNF438, TRAM1L1, ATP8A2,
SETD5, HIVEP1, TSEN54, TOP3B, CEP15, AP2M1, TJAP1, TOMM22, NANOS1, ST7, RAB5IF, RAB27A, STAG3, HMGA2, SMCR8, RASGEF1C, EPS15, CCDC3, HECW1, KXD1, PCDHA11, MSX1, DHRS1, COL7A1, PSCA,
TAF8, CABP1, NAT16, PANX1, ZNF500, RANBP10, DGKQ, IL15, SUZ12, CSTB, ICAM3, EDEM2, DSEL, GSE1, DNAL1, SMUG1, PLEKHO2, OPRD1, CSNK1E, CMPK1, PRCD, NAE1, CHST5, BRWD3, RCBTB1,
ZNF2, HMGN4, C17orf67, SPATS2L, TIAM1, ARHGEF40, ARL6IP4, OTUD7A, FTSJ1, MAP3K3, CRLF1, PTGER2, ASPNAT, GTF2IRD1, GAN, DYRK4, AMZ1, RFESD, RBCK1, KANSL1L, SYNPO2, SH3RF2, ZNF3, CALCR, CIMIP2C,
SHISA2, DNAAF5, BOD1L1, MRI1, ZFP37, BTBD7, TSPAN5, VANGL2, SHQ1, EFNA5, GPCPD1, EIF4G2, BMP2K, RCAN3, LCMT1, CAV2, SEMA3B, TMCO6, AKIRIN2, CALCB, ARID4B, CFAP57, CCDC117, PSAT1, ARV1,
POU2F3, SIRAL1, SCML2, GALNT16, LY6D, MCIDAS, RHCG, ZNF521, PPP2R5A, NAP1L1, OSBPL3, LGALSL, TMEM121, SPRYD4, AMPD3, ING3, CHRAC1, NFKBIE, SETBP1, MED30, RSPH1, TMEM130, SP1, LRCH4, NDUFB9,
NCALD, EPM2AIP1, CLMP, IRX5, SMAD3, OXSR1, RASSF8, PLEKHA1, HBEGF, CCDC102B, EGLN3, STOML2, AP3M2, DUSP5, PPP1R21, PRDX3, NOL7, BRINP3, BKGD, CNRIP1, SLC25A30, COPZ2, RBP1, RIT1, GTPBP3,
SUMO2, BEND6, DNAJC6, COP1, PPIA, LGR6, WTIP, GMNN, DDX21, TMEM253, BOK, IL12RB2, ULBP1, HMBOX1, GRHPR, ANGPTL6, NDUFAF8, HOOK2, ZNF664, AKAP19, TXNDC15, COPE, SLC2A6, ABCD3, OTUD1,
SNAPC3, LPCAT2, KLHDC10, DDAH2, MBNL1, TXNDC9, CEP350, RPP30, SNAI1, WDR82, CDC37L1, NXPH3, ZNF354B, ANXA6, ADO, TRUB2, RPL35, C11orf24, PGD, ALG8, PRMT3, ARHGAP23, HOXD13, CD2BP2, ETHE1,
STXBP3, ZNF770, OSBPL1A, CERKL, TRIB3, NDNF, DENND6A, CNTRL, LZTS2, ZBTB18, PRRG3, MYPOP, CSNK2A1, GRAMD1A, PDK4, POLB, NFATC3, ASPSCR1, IGSF8, IL20RA, PLEKHG4B, GSTO2, ASAH2B, BAIAP2L1, MMP11,
SRR, SET, AJUBA, ENDOV, TEX2, PEX26, SMC1B, C4orf36, GARIN5A, PLEKHG1, GSDMD, GLB1L, ANPEP, SLC18A3, SEC23B, IRF6, MRPL11, SMAD5, PLA2G4B, SNRPA, GEN1, PARP4, REX1BD, CUL3, UMPS,
MRPL15, FKBP8, SFXN3, NUDT4, ARHGAP32, C4orf46, SLC38A2, ASNS, CTU1, ESCO2, COMMD3, WASHC4, PON2, CAMK2D, AP3M1, IPO9, GLRX2, HDGFL3, TTC14, MARK1, PBX4, MTFMT, ZNF800, EID1, BMPR1B,
SPTBN1, NDUFA12, CHD1, ACRBP, CZIB, NRXN3, ZBTB25, LINS1, MTMR10, DNAJA2, PRXL2A, AP1AR, BCL3, PSTPIP2, SENP3, NKX2-1, CLUH, CORO1B, RPL7, UNC5D, NIFK, SIN3A, MAFG, DAZAP1, INPP5E,
FAM229A, VAMP7, TANGO2, ELF4, SLC7A6, AK9, ZBTB7B, GRIN1, STARD13, WFS1, SMPD3, LHX1, ELAPOR1, HAPLN4, PITPNM2, SMC6, OAZ1, CCDC122, RPH3AL, RPS6KC1, MKLN1, ALOX12B, GPAT3, EIF4ENIF1, HS3ST5,
ITGB7, PSMA5, RNF144B, CENPM, MYZAP, SMC4, POLI, MGAT1, MAVS, KANSL1, BBLN, RYR2, CMC4, JADE2, ACVR1, ALDH1L1, E2F6, CEP63, PELI3, KLHL42, DNAH7, PHF23, FBLN1, DNAJB6, RPE,
AVPI1, QPRT, HNRNPF, AP1S1, MAGED2, ZNF575, SLC16A3, SHC4, GMPR, USP36, DHRS3, DPAGT1, RASSF5, FITM2, F2R, HNRNPLL, BTBD3, SCUBE1, PRPF39, TASOR, ATG16L1, ELAVL2, CIMAP2, LMBR1L, PLCG1,
NUP37, MLLT3, UBE2D2, NMRK2, LHB, AMIGO2, IRS2, NDUFS2, PNPLA4, TMC7, MOAP1, ABCF1, NMD3, CDKL1, ENTPD6, FOXN4, TENT5A, FZD9, YIPF4, USP9X, SLC22A16, CNIH3, ORAI3, TGIF2, S100A10,
NKX2-8, ACBD7, MON1A, CILP2, LRRC74B, NARS1, PGM5, TRIM56, ANKRD17, PRKRIP1, NENF, FAM219B, CNEP1R1, NUP205, TSHZ2, RFLNA, NBEAL1, KCNS3, NHP2, MRPL14, SF3A1, SRGAP1, GGCX, PRSS27, FAM229B,
PDIA5, AIDA, SLC29A2, EXOSC4, NUDT11, MYNN, GPR137, ANKRD10, LRRC2, SELENOM, FCHO2, ITGA7, ZNF470, CEND1, PTPN11, TRAPPC2B, AMOTL2, CACNA2D4, SLC7A2, EIF2AK4, CMTR2, MRPS15, ATAD1, HSPBP1, MECR,
C6orf120, ADPRM, ANXA5, MSL3, DET1, MOB1A, NSMCE4A, MAP3K5, DCUN1D4, MTSS2, RIOK3, PWP2, CEP112, YBX1, CCDC137, NEK4, NPPB, PDHX, AARS2, MPPED2, NRG4, TAF12, FAM241A, RIPOR2, CCM2L,
ASB6, IER5L, C14orf132, IFT80, MIDN, KIF15, BLCAP, FBN2, CREBRF, SYT3, CBX1, SCN1B, FGF9, PRDM15, ZNRF1, DAB2IP, OBSCN-AS1, WDR35, WNT4, GRIFIN, E2F4, BIN2, CDCA5, METTL15, KIF26A,
RALB, PNPLA6, GDPGP1, PRR3, ADCY6, CDK5RAP2, HSPA12A, DGCR8, BLTP3B, CLIC1, BIN1, PSKH1, RLIG1, SKP1, USP15, OSBPL9, CRYGD, MAF1, SLC66A1LP, SBNO2, ATP8B3, XTBD1, NDUFAF5, TMCC1, SHH,
NQO2, CEP135, RAF1, PDZD8, CREB3L2, DHX29, PLSCR2, RHOBTB3, GMDS, ST6GALNAC2, ANXA4, ITPK1, TATDN3, FAM184A, AHCY, C1orf198, KDELR2, PDZD7, AGO2, USP54, ODAD1, IRF5, NSFL1C, RIOK1, GPR85,
DCXR, TMPPE, ARID1B, TM2D2, RALGAPA2, LRAT, NPAS1, ATP5F1E, NEU4, B4GALT1, RSRP1, SEMA3D, ELMOD2, CAMK2B, CRTAC1, SLBP, MED29, HECTD1, ARFIP1, ISL2, SF1, SCAI, MCL1, FKBP7, CDS1,
RANBP2, PSD3, SLC30A7, MEAF6, ANKRD6, C19orf81, L3MBTL4, VILL, MAPKBP1, ING2, GDF9, LRRC59, RNF182, PCGF2, DNAH2, CAAP1, GLG1, ESPL1, MICU2, RNF103, SMPD4, CADM4, TMEM151B, ARPC5, SGSM3,
ATR, ARHGAP1, TTC23, GPC6, ZKSCAN8, RAB11FIP3, TNFRSF18, MMS22L, TARS3, TBC1D5, IZUMO2, FBXO39, CHAC2, ANTXR2, LAP3, TBCD, CCDC171, C1orf52, HIP1, PDE4D, POLR3E, TPPP3, ESR2, PDSS2, CHMP5,
MFAP3L, NIBAN2, SULF2, ACTA1, CIRBP, ZNF324, STX3, SLC9A7, TAF1C, KAT6A, MMP2, CASD1, PMS2, BDNF, RPAIN, FGFR3, USP19, COLEC11, MTCL3, MXD1, GAPVD1, BRMS1L, KRTAP12-3, LMTK3, PTPMT1,
FBXL3, SEPSECS, LSM6, TMUB2, EFNB2, GTF3A, TRIP11, PNRC2, DGKZ, PCID2, TSPAN4, LMLN, EMILIN3, CCDC47, COMMD2, GOLM2, RPS7, KLHL20, KCNQ3, WDCP, AFF2, WARS1, SEC61A1, TTC4, GAS2L3,
GABARAPL2, IFNLR1, TSPAN9, CLDN14, AFF3, CLIP2, SCARB1, FRMD4A, HOXB6, CDH8, NME2, RNF114, MGAT4B, MTA3, ZMYND15, BMPR1A, YWHAG, SMAD1, ULK1, PLEKHA5, CYB5D1, C1QTNF6, AIF1L, NOD1, LONP1,
FBXL15, SEMA3F, ARF5, CDYL2, GALNT18, HAUS6, JPH4, MED13L, CD55, FAM177A1, ZDHHC6, NDUFA10, DNAJC3, C5orf24, RELB, EHD3, ALAS1, INHBB, TTC22, WDR33, CYB5D2, PEX5L, PGAM1, SLC13A5, EMP2,
FAM114A1, RPL3, TDP2, RPS6KA4, LHX3, DOLK, POLR1C, LZTFL1, UNC50, L3HYPDH, ISYNA1, AK3, RINL, UBXN4, BCL2, AURKAIP1, PDLIM5, CAND2, ZNF774, RHBDD2, UBXN7, PIR, SNRPD2, SDC3, HSD3B7,
AP2A2, SLC23A2, SERTAD3, TSC22D3, RSPO3, SGSH, HMGXB3, HTD2, PYCR3, DERL3, PDPN, BICDL1, TRIP12, MOXD1, ZNF264, KIAA1958, SPOPL, CTNNB1, ATMIN, LEP, KCNH4, PSMG2, SPTAN1, RAB13, SGPL1,
INO80, TMEM170B, STAG1, FNBP1, KRTCAP3, EIF4H, MARCHF8, HSBP1L1, ZBTB7A, C8orf76, DENND11, PIK3R2, GCHFR, TMEM14C, VGLL4, FZD10, IRF2BP2, DZANK1, FAXC, ARSA, UTS2B, TFG, COL11A2, EIF2S3, TMEM222,
TPM3, TRABD2B, ALKBH3, KIAA1549, ADIPOR2, TMEM107, FILIP1L, ITGB1BP1, ADGRG2, SLC24A4, LYPD1, SMIM13, DPP3, INSIG1, CTDSP1, PCDH10, MFSD2B, NUP133, TMEM234, NAAA, CCDC78, PSMD9, FBF1, GJC2, PIM3,
UBA5, TCL1B, PDSS1, SMAP1, INKA1, SH3KBP1, SLCO5A1, NCKAP1, PLAG1, WDHD1, SMIM24, SURF1, ZFYVE9, VHL, CHML, SLC35A4, PXK, KLHL18, UIMC1, ADM2, TRIM45, NUDCD3, SPO11, TUB, ADAMTS15,
PTPRK, PPP2R5D, DTWD2, SLC37A3, GPR162, PEX14, GSDMA, KMT5A, TRAK2, NALF2, RRP1B, ERVK3-1, TNFRSF4, HS2ST1, VWA5B2, CDCA3, PURA, MPV17L2, KIF1A, FAM91A1, ZXDC, PLCB4, ABHD3, CREBZF, GLTP,
STK32A, MORN3, KIF3B, NR3C1, THYN1, SOX2, ERI1, WDR38, SSR3, TMEM184A, SCRN3, NDUFA2, LLGL2, ZBTB32, GPATCH8, ARSG, TNFAIP1, FA2H, DPYSL5, KIRREL3, SF3B4, CNN2, ADAMTS17, BCL11B, CCDC112,
RPS19, HIF1A, ANGPTL2, PORCN, KRABD3, ABR, CTDSPL, IGSF11, PAX5, SIRT2, SPTSSA, DNAJC1, POPDC3, ALDH1A2, GOPC, NAMPT, PLK4, TMEM171, MYADM, MAPK7, ESRRA, KRI1, PPP2R2B, CDC37, CORO7-PAM16,
BHLHE40, MTHFR, BANF1, ZNF76, MLX, DTX3, C1orf50, NDEL1, SPMAP2L, CAMKK2, AMD1, RPL4, OXGR1, ATF1, MATN3, SLCO4A1, DIABLO, RNASEH1, NCAPD3, ADGRG1, NKAIN2, ZMYM2, SCARB2, MRPL58, UFSP2,
UBE3B, ALKBH4, GLE1, ATG10, TCEANC, HES6, NBPF15, CFAP58, RPL36, CAB39L, C21orf91, BIVM, LAMTOR3, TTC9B, DCAF1, IGHMBP2, PTCHD4, PREP, FLT4, COMMD1, SYTL4, MED4, NUDT22, NOL3, AHDC1,
VPS37A, GRHL3, CDIPT, KCNJ2, CTHRC1, HEBP2, SMG6, DNAI7, CEP19, ZNF574, TTC9, ADAM12, SLC25A35, FSD1, TSPAN10, NFKBID, TOPBP1, ABAT, SALL4, CPZ, ACCS, TBL1XR1, OAF, IRF7, TDRD6,
YTHDF3, SHF, SEMA4G, CFAP68, TMEM101, ZNF79, ZNF784, HNRNPM, CDC42BPA, PHAF1, ANKRD23, RELA, GLRX5, PRAME, ATP6V0E1, ADAT3, ARL1, GOSR2, ISM2, CCDC150, SFXN2, IPPK, DIPK1B, PRR5-ARHGAP8, DRC10,
PTRHD1, LETM2, HMCN2, RNF214, ZC2HC1A, DNAAF11, GDAP2, EXOC3, AFAP1, C11orf91, C12orf60, RASSF3, IFT140, ARHGEF9, RPS6KA3, OAZ2, B4GALNT2, CAPG, NRDC, DNAJB12, RPS4X, SCPEP1, SETMAR, MN1, NEK6,
SRMS, TFDP1, GIPC2, EIF4G1, TESMIN, PRRG4, REXO5, RFWD3, B4GALNT3, GADL1, SEL1L2, MKS1, CNGA1, GPR4, ARHGAP44, RAB11FIP4, PPARG, STX8, PCSK5, PRDM4, CHD3, EPB41L2, FNBP1L, MZT2A, DONSON,
HEXD, TRIM2, ZBTB4, GRSF1, SSPN, OXLD1, CUL4B, NTAN1, MAMLD1, EPHB4, FHL2, FADS1, SLC25A42, AK1, MBD4, ORC5, STX16, ATRAID, AP3S1, SNCA, MCM7, C1orf56, GK, H2BC21, CDH15,
ILK, SPIN2B, GAS6, TDRP, RUFY1, CTTNBP2NL, LRRC75B, MED9, KAT7, RASD2, LACC1, PCM1, RPRML, MTMR4, TLCD4, MXD4, MBLAC2, ERG28, LRRC4B, PINK1, COA4, PC, GAK, CIDEB, GMPPA,
TMEM200A, TENT5C, GSTM2, POMC, PTPRG, DYNC2H1, KCTD20, ZNF609, ZFP30, CTCF, BLOC1S5, PRDM8, XBP1, PDK2, SPSB4, FAM151B, NUP98, HOXB2, CXCL12, SIRT3, TSPAN7, ARPP21, ACBD5, AKAP9, CILK1,
USP48, PRMT6, CXorf58, BBS7, VAC14, SENP5, RCOR2, NR4A1, POLR2M, CLEC16A, PRMT2, PICK1, WNT9A, TMEM256, OSMR, C5orf52, ARHGAP27, RPL18, PDE2A, C12orf42, ZRANB3, NECTIN1, NPAS2, RHOBTB1, PHF13,
IPMK, FFAR4, SCN4B, MLEC, PELP1, ADAP1, GALNT11, ZSCAN29, IL17RC, GTF3C1, KRT10-AS1, IL5RA, LENG8, CCDC83, CDK5RAP3, POLDIP3, P4HB, NEK11, CNTLN, ZNF277, CD47, FAM120C, TRA2A, SCNN1G, ANKRD31,
AAMDC, EML6, ZNF512B, NPHP3, XPNPEP3, NCMAP, PPP1R26, RAD51, TRIB1, PRKAA1, CIZ1, IGFBP2, EPB41, SNX33, DDR1, CYP2R1, B3GNT3, UGT8, RPUSD4, ZC3H8, CDK2AP2, CASZ1, TLE2, LSM5, FUS,
ZDHHC1, AHNAK, PIK3CB, NIPBL, DRGX, EGLN2, PECR, MRPL46, ADGRA3, ANKRD45, ZHX3, AKAP17A, RNASEH2B, AHCYL2, NOX5, PLXNB3, BCAN, ATP4A, COX5B, SLC25A15, MNMIP1, GRK2, ITGB5, KSR2, FZD6,
GON7, B4GALT7, TFCP2L1, MGAT5B, CTR9, ADAMTSL4, ZNF84, PKN2, SLU7, CBLN3, CLK1, SANBR, DYNC1LI2, NLE1, ZNF598, ZNF57, PPIL4, SH2D2A, ANKRD24, TET2, ESF1, SASS6, VAV3, LSM8, TSPOAP1,
DTX2, RTKN, GPHRA, EMC10, VCL, RBM34, TBCCD1, SEPTIN6, TSKU, RNF135, EVA1B, PCGF1, RPS2, MTA1, DEDD2, HOXC13, ABCD4, LRRC32, NOP2, DNAJB2, RNASEK-C17orf49, ZCCHC10, ELMO3, CCDC63, ACADVL,
DNAJC10, CREBBP, LIPT2, LYPD6, SYT7, LAYN, MAPK6, ZNF385D, NCBP3, NDUFB10, BTBD1, SIN3B, RWDD2A, DCUN1D5, ACAA1, BSCL2, ANAPC4, TBC1D22B, CEP120, PPFIA2, IKZF4, NR1H2, TMBIM6, SPATA2L, ACLY,
LIMK2, KCNMB4, CRYBG1, PRUNE1, RBBP4, EVX1, GGACT, SLC16A5, KLF14, CAV1, ARL6IP6, LMO4, TRHDE, PRDM16, ERGIC3, ZFP36L2, LIPA, GEMIN6, PHIP, RCN1, CLDN7, SNAPC5, ANKRD29, PLBD2, NECAP2,
MROH1, TRIM9, SYCE1L, AGPAT2, GNB5, ACTN2, UBALD2, PCNP, IFT54, ZDHHC24, ATP5F1D, ACTN3, WWC1, GDI1, RHNO1, SLC44A3, TDRD3, DENND5B, ECE1, DNAJC25-GNG10, NATD1, IMPACT, CFAP300, SSR2, BAG1,
MAPK1IP1L, CLSTN2, METTL25B, BABAM2, ODF2L, SNX6, HMGCR, PRRT4, RNF13, CEP43, SMKR1, RASSF1, TMX3, ARL10, SSB, AFG2A, IVD, DRC5, TAF9, BRD2, MORF4L2, MYO9A, CLCN2, USP39, HLTF,
VPS35L, MTNR1A, YAE1, KLF10, PPA1, CPEB2, SMO, COQ10A, GABARAPL1, DCLRE1B, ZHX1, UBFD1, DTD2, MTCL1, EZR, URB2, SYDE2, GCN1, KCNB2, GID8, ZCCHC17, CBX8, CTDNEP1, TTBK1, HCN3,
LDLRAD4, REEP6, PPP2R2D, SYNRG, IGF2R, ALOX12, CEACAM7, SETD6, SLC15A1, RBM38, C9orf72, CAPS2, CCDC69, GCH1, TPM4, ZNF551, TRIM65, MOSMO, CBFA2T3, WNK3, ZNF26, CTBP2, UFL1, EXO5, DLX4,
PI16, CKAP2L, IQGAP1, HMMR, TULP3, MSANTD2, MACROD2, ATG4B, NCR3LG1, ORC2, BAG5, C1orf159, DHCR24, AP3B2, MCAT, CDNF, RPL13, UBL5, MPV17L, MKNK1, SQLE, DISP2, SCML1, PFDN2, HIC1,
GORASP2, BTG1, RHOG, RAB11FIP1, THAP8, VAX2, ATRNL1, ZPBP2, TMEM87B, ATG4C, VEGFC, CERS6, PRSS50, RHOB, PEX5, KDM2A, CROT, DOCK1, ABITRAM, EBF4, THBD, FBXO17, ETFBKMT, DYNLL1, GCNT2,
NRXN2, ATG101, FYRD1, XIAP, AGAP1, IFT22, MCF2L, SLC16A7, MST1R, SNAP25, ARMC10, GSX2, OTX1, IFT122, SLC38A9, SDCCAG8, DDX41, CTNNA1, RAB15, LIPG, KRT18, RHOF, CEP83, GRHL1, NUP93,
ANKRD13B, MRPS31, NOL4L, VKORC1, CPNE7, PSMC3, SLC35G1, EPB41L4B, SUCLG1, TNFAIP3, HTR1B, TXNL1, RAB22A, TRIM14, HOOK3, ZFAND6, ZNF805, EXT1, RIPOR3, ARMCX4, FAAP100, PTMS, EFHD2, THUMPD2, GPSM3,
YBX2, SIX2, ORMDL3, PPEF1, HLF, PHF19, LRATD2, ERLEC1, ZNF652, LITAF, CENPS-CORT, ZBED11, LGR4, DXO, DISP3, MIGA1, TNPO1, PTP4A2, E2F3, WASF2, COG3, SF3B2, NDST2, CCDC28B, RAB4B,
TPR, CSNK1G1, YIF1A, PTPN6, ATG9A, ABLIM2, PTPRS, NLGN3, DLEU1, RPS14, TOPAZ1, DLGAP4, TRMT10B, DRD2, PKD2, EIF4A1, PPP1R9B, SARS1, SSPOP, VWDE, EXD1, FICD, ITM2C, NEU3, PSD,
NAA80, DHX36, BOLA1, SYBU, MDFIC, KIAA1143, ZC3H12C, RNF208, GSR, RHOC, TMEM35B, C1QL2, CDCA7, EIF1B, POU4F2, PPM1D, RRP36, OGFOD3, COPS6, MCU, TRMT2B, NPY1R, NAA40, CRYGN, ZDHHC21,
SUSD2, MFSD2A, ADAM15, CDO1, ZBTB45, MAP3K1, MGST1, ZNF423, TIMM10B, MZF1, APLN, PNMA8A, USP46, ZNF280D, MALSU1, HTRA1, EXOSC5, CCDC88A, SURF2, MTUS1, COL16A1, UBA6, KCNMA1, HSCB, TSNAXIP1,
SETD7, ANKRD53, LOC102724159, CCS, GEMIN8, ZNF785, PRKG2, ANKRD13C, EGR2, NKD2, MMS19, GALNT3, RAMP2, GNL2, BBX, RPS27L, TIA1, GNAI1, VPS13B, TMEM221, CYP26B1, TENT4B, RUSC1, PPP1R14A, SAMD3,
ABHD14B, RPL14, ERCC4, SLC25A12, WDR53, DNAJB5, CLPTM1L, TRAPPC10, XPNPEP1, SCOC, LHFPL3, ZCCHC2, ST3GAL6, TMEM39A, DNAH1, RASGEF1B, MAN2A1, GPR17, SH2D6, RTN1, PLSCR4, VOPP1, COQ8B, BLTP1, RAB3IL1,
CHGA, HJURP, DENND2A, PLAUR, HES4, CYCS, WDR83, FANCD2, R3HCC1L, CACNA1H, ZNF280B, RPLP1, CPT1C, FZD3, MTHFD2L, GFPT2, VAMP1, LMTK2, ACP5, ZNF879, TSEN34, PBX1, GTF2H3, GNAO1, MED23,
AKIP1, LCAT, ADGRG6, RAB6A, TMEM60, TBC1D25, NTRK3, LRP2BP, QRFPR, NRBF2, DHRS4L2, ZNF397, POLL, ELOA, CKLF, RPL3L, SLC38A1, GABBR2, TRAPPC2, FDXR, PDGFA, KCNK3, SOCS2, RER1, CKAP2,
ZKSCAN5, TPP2, ZNF410, ZNF621, MRPL36, TCAIM, TCTN1, DYNLRB2, ZNF483, FAM234A, CDC25B, EBF2, CYC1, ARHGDIG, DLG4, DRC9, PRELID2, FOXRED1, REEP1, GTF2F2, ZNF212, TFAM, RAB9A, TOP6BL, TSPAN12,
DNA2, SIKE1, HACL1, OSR2, E2F7, CNTFR, RAB9B, DCHS1, SLC2A10, SSC4D, EFCAB6, ARHGEF18, PASD1, FAM161A, IFI30, SLC27A1, NCBP1, ABCF3, MISFA, MPPED1, CCDC170, VDR, MCCC1, MARCKS, AEBP2,
CXCL6, CHD4, DKC1, ZNF599, DHDH, NDUFAF6, SNRNP200, POLR1D, SCAMP3, STUM, MAPKAPK2, AAMP, LGR5, CISD3, CIAPIN1, TNNT1, KCNH2, GGA2, TRPC6, ITGA2, TNFAIP2, DRAP1, PUF60, FBXL8, TANK,
GMIP, VCPKMT, KCNJ5, GGT7, DLX1, SAP18, HIF3A, LANCL3, CYSRT1, PDHB, CAMKV, OXSM, IFT70A, PCBP2, KAT14, ENAH, EFTUD2, INSM2, FCSK, SHC1, UBE2Z, SPECC1L, ACAT1, TMEM247, KIAA1328,
TIAL1, GSK3B, INTS14, WDSUB1, PRICKLE1, ANAPC5, ACTR2, GBA2, PTGR3, EMC6, TOP1MT, DYRK2, G3BP2, C1orf21, FANCC, TMEM120A, OBSCN, TEAD2, FURIN, FZD7, GPRIN1, GORASP1, CNPPD1, GOLGA1, PPIF,
AUTS2, RTF2, SLC2A1, C1orf122, VGLL2, TMEM8B, ZNF425, FSIP2, UBE2F, LZTS1, TNPO2, TMEM64, PSMB10, DCAF7, RPS6KA2, SCAPER, PGBD5, FBXL12, TAPT1, SLC39A7, MRPS17, SH2B1, ADNP, TCAF2C, SLC1A6,
IDS, DRC8, TMSB10, ASTE1, SOX21, HMGCLL1, METTL22, YTHDF2, NT5DC3, ADAM8, PSMD1, FNDC3A, RGMA, METTL26, PIWIL1, RGS14, RBPMS2, ALDH9A1, ARX, APRT, ZNF581, STX1B, CXCR4, FGD3, TRIR,
BET1L, XRCC3, ESAM, AIP, USF2, EZH1, ZNF618, CPLX1, UBR3, TTLL4, YBX3, POTEH, DNM1, FAM181A, WASHC5, MCM2, IDH3G, VPS54, KATNBL1, ITGB8, SYMPK, PSPC1, PTPRU, RAB29, DDX18,
DERA, CAMK2G, PTP4A1, CLMB, CHP1, SPRYD3, SPATC1L, PTPN3, BAP18, SLC20A2, ZSWIM9, PADI2, GNB2, IL6, CASK, CETN2, TRMU, LYAR, MCTP1, SPAG4, MISP, TMEM70, CALM2, INSL3, JPT2,
RSAD1, SMIM14, SNRPA1, CLIC5, C18orf21, C17orf100, DDX49, FXR1, PTCD1, FAM220A, CRMP1, CDC50A, STAC2, COQ10B, EPC2, ZNF18, PCDH19, UBE2E2, ARB2A, ZBTB26, ACADSB, MKNK2, ITPKB, PDCD6, MARCHF10,
TARDBP, SSH1, HGSNAT, MYO19, HDAC11, SEC13, USP28, CFAP410, CHKB, SLC66A3, C17orf58, RAPH1, PHETA1, FOXI1, B4GALNT1, FRMD4B, ATP8A1, SMCO4, SKIDA1, PTH2, GAB1, SERHL2, MEX3A, HOXA1, NT5M,
PIGG, ULBP2, MAPK13, CCNYL1, TJP3, PROCA1, VAT1, MYH9, NT5C3B, SKAP2, MON1B, SMIM19, ICA1, NEURL4, ECD, FBXO31, SCN9A, ITGB1, ARHGEF17, TPI1, BBS9, DBNDD2, PPP6R3, TIRAP, MET,
ARG2, ZNF546, NRROS, PALM2AKAP2, POLR2J, DDX10, GDA, LCK, PFN3, TAL1, FAM169A, IPO8, MAST1, PPP1R13B, FAT1, TCTN2, LEMD3, GLYCTK, ZNF692, OCC1, UNC93B1, ZFP69, ASRGL1, ADAM9, MEGF9,
MRPS16, ZAP70, CPNE1, NDUFS3, CYP2J2, TBC1D13, MTMR7, MAGI2, CPNE3, BACH1, UNC119B, HS1BP3, FAM228B, ASCC3, PLPP3, TOR1B, DHCR7, GALNT1, PHF5A, PDPR, MARS1, FBXW8, ZNF639, RNF44, TAGLN2,
SYT16, PAN2, DAAM2, SPATA13, MAP3K15, EFCAB14, KIFC1, TAF6L, SPRING, ARL4D, TRMT10C, MAPK10, NHS, ZNF511, CPNE8, TFE3, TMCC3, MED8, TTBK2, BRAF, USO1, LGI2, KCNQ4, RNGTT, ZMAT1,
CPPED1, DMGDH, KBTBD7, GDE1, TMEM41A, ZNF75A, PPP4R4, RABGAP1L, ACACA, MIIP, ZNF275, CDK2AP1, NKX1-2, C11orf71, TRPC4AP, CNOT2, FRA10AC1, SLC35A2, EXOSC1, KIF9, CFLAR, RAB6D, PLA2G12A, HSPB9, RHBDD3,
RBM5, NABP1, ATAD3B, L3MBTL1, BCL2L11, GDPD5, CELF2, FHL3, CMAS, PTTG1IP, PLEKHM2, FOXR1, DTYMK, MPP1, EMC7, MRTO4, METTL5, GPR176, CYREN, CCNI, S1PR5, NID1, CISH, SERAC1, CTNNBIP1,
MTX1, GPR137C, NXPH2, SAC3D1, MCMBP, ADSS2, CTSL, PIGT, PLD3, IFRD2, MTNAP1, PAK1, ZNF860, DNAJC17, PWP1, NUFIP1, SWI5, CLYBL, URI1, PRPF8, HORMAD1, RBBP8NL, FBXL9P, CASP7, ATP8B2,
CYLD, KIAA0753, BACE1, RAD51C, ARL8A, PLSCR1, NME6, RHBDD1, MFSD6L, ACADM, AURKB, TMED2, RNF38, UCK1, TATDN1, PDZD4, PRR4, RASA1, ZC2HC1C, ARRDC2, TIMM8B, SC5D, UCKL1, SDC4, GVQW3,
CNMD, B9D1, SLC7A1, NECTIN3, ZNF71, KDM5A, SNAPC4, SYDE1, PCBD2, DLL3, PARG, GNB1L, CA5B, STMND1, ZNF384, ASH1L, SLC33A2, RGS2, TRMT13, DHX35, HOXB7, PACRGL, ETNPPL, DAGLA, H1-8,
TPT1, GAD2, ZNF593, GRP, NIPAL2, PARP1, FOXRED2, TCF7L2, NAA15, ACYP2, RPF2, HAAO, GGA3, HRAS, BLACE, TTK, RNF207, SEPTIN11, LDLR, CALR3, NINJ1, LGI3, UEVLD, EEF1A1, ETV3,
MXRA8, NUDT7, HYAL3, INVS, PIK3R5, NBPF11, WDR1, ATXN10, DDX31, PWWP2A, ATP6V1C1, TM6SF2, RAB11A, HDAC7, OSGIN2, MBTD1, TBC1D24, ZER1, BAIAP2, RGS19, RND3, SYS1-DBNDD2, ACAA2, NALF1, BRF2,
LNP1, MINDY2, FPGS, PABPN1, PIK3C2A, RAPGEF5, KATNB1, ZNF570, DIS3L2, CNST, SLC6A12, SLC61A1, SIRAL2, TRAF3, DAPK3, FAM161B, CDKN2C, CBLL1, SNX16, MYCN, DRAM2, ZSCAN2, B3GALT4, GTF2B, STEAP3,
YIF1B, ATOSB, PRMT1, THSD1, LMBRD2, IP6K2, GRID2, BRD1, SIAH2, FAIM2, CFAP144, SLC6A9, ALDH7A1, ENGASE, TOR2A, CNP, OARD1, PBRM1, LRRC23, TTYH3, ENOX2, NFASC, RSPH3, LRRC71, SRSF5,
CENPB, ZNF607, NHSL3, FAM131C, FLNB, TXNRD2, SNX3, ASIC2, WRAP73, SLC2A14, LCOR, NOP16, MYO5C, SERPINB8, CCDC86, DVL3, PKIG, RNF19B, MVB12A, NIN, SERP1, FAM133A, FOXQ1, GATAD2B, EIF5B,
SAXO1, GLIPR1L2, TUBG1, GRID1, WDR91, HPGD, ETNK1, SIL1, SOD2, ABCA3, ATF7IP2, YIPF7, NOC4L, EMID1, RIC8A, TIGAR, SLC44A2, UBQLN2, CREG1, PSMG4, DENND2B, MORC2, SOHLH2, STK17B, DYNLT5,
PES1, FUCA1, ALYREF, ABRAXAS1, GFM1, GPBP1, ZNF629, METTL21A, TWSG1, BTNL9, POLR1B, PRSS35, SLC10A3, POR, TNFSF12, NDUFV3, SLC4A2, USF1, MACROH2A2, PATZ1, IRX3, TM9SF1, TECPR2, DEPDC1, FBXO38,
TAF7, MIDEAS, SESN1, MYO18A, SLC9B1, ANXA3, MINK1, SLC39A1, GABPB2, GPR108, TSLIG2, ANKRD30BL, PDZD9, PCSK6, WDR25, CDK13, TSEN15, FN1, F3, EEF1A2, ABL1, UNC13A, NCOR1, ZFHX4, PEDS1-UBE2V1,
PLS3, KLHDC3, DESI2, PDIA4, NOC2L, DIDO1, AKT1S1, CEMIP2, HIPK2, GPM6A, XPO7, MARCHF2, SMARCD1, CEP72, PEX10, TJP1, TRPS1, ADAM19, NECAB2, MANSC1, DCTD, ZFYVE27, DYRK1B, CHRNE, PNMA8B,
EPHX2, TMEM186, DLX3, TMEM18, RNPS1, PTPRN, APH1B, CD151, RADIL, RGP1, ZNF713, KCTD13, DPF3, NFE2L2, PTCHD1, PNP, TFR2, ZNF211, AAAS, MBD2, SLC25A1, FBXO10, RAC1, FRS3, ZNF32,
SUGP2, SLC19A1, ABLIM3, NLGN1, SSRP1, NUMBL, GOT2, SYP, LSM14B, TEKT2, ZCCHC12, SPG7, UFSP1, SPPL3, ERI2, FAHD2B, RARG, GFRA3, EIF3D, FKBP1A, CCDC127, LRRC8E, PANX2, ADNP2, LRFN3,
PDCD2, ERCC3, RAPGEF4, TSSK3, FBXO3, MTA2, KDM4B, SMARCE1, SCUBE3, FASTKD4, ZNF507, NGFR, FLYWCH2, CABIN1, KCTD10, AFTPH, PBX3, SUMF2, GCLM, ANO8, SLC16A6, GIPR, RPS29, FRAS1, CFAP298-TCP10L,
TREX2, DISC1, LASP1, CD81, NLN, CXXC5, KIF18B, C12orf56, TUBA1C, DOK3, PEMT, GSX1, EIF4G3, DNAAF4, B4GALT3, PSD4, NDUFAF4, C15orf61, ZFYVE19, IPO13, UBAP2, CAMSAP2, COX17, KCNJ6, ARID3C
